ESR1 (estrogen receptor 1)
Homo sapiens, ChEA3 tissue library, all tissues

Content: genes co-expressed with the factor in samples of this tissue

Co-expressed genes (300):
SPDEF, TRIM37, XBP1, HRAS, GATA3, TBC1D9, SLC39A6, NCOA3, CSDE1, RPS6KB1, STARD10, BCAS3, MYO5C, PSMD6, TMEM64, HOXC13, ESRP2, ALDH3B2, USP32, FOXA1, CREB3L4, ZNF217, GRHL2, AKT1, GFRA1,
KRT8, SMARCD2, EPN3, CDH1, ZBTB42, APPBP2, HID1, TBX2, BRIP1, TRIM33, RHOXF1P3, IGSF3, HOXC11, SULF2, SLC9A2, HIPK1, ERGIC1, TFF1, CLTC, NHERF1, MLPH, HOXC8, SYTL2, NHERF2, GREB1,
IRX5, IRX3, BDKRB2, KCNK6, PREX1, HOXC9, DCPH1, PPM1D, NRAS, PRMT6, KRT18, ESR2, NHSL3, CYB561, GSE1, HSPB1, ERBB3, UBL3, ANXA9, SPTSSB, CORO1B, LRATD2, TRPS1, SLC16A6, CERS2,
PLEKHF2, CENPB, TTC39A, CPT1A, PGR, ANKRD52, RHBDF1, FKBP4, SEC16A, HEATR6, BLTP2, DNPEP, TMEM164, ADIPOR2, RAB1B, SEMA3F, HOXC6, WWP1, EMP2, AP1M2, CYP4F23P, TMEM132A, ZNF703, SLC38A1, TSPAN13,
MCCC2, FREM2, RTN4RL1, G6PD, RP13-492C18.2, RP11-40A7.2, ZNF664, CANT1, IL11, ARHGAP35, GNB2, GNPNAT1, BCAM, H2AJ, SEMA3C, CACNA1H, ATP6AP1, MBTPS1, EFHD1, SLC19A2, SAPCD2, SH3GLB2, LIF, CELSR2, TMEM150C,
TRPA1, KRT19, APH1A, KCTD3, JPT2, WASHC5, STS, RHOB, PTPA, NUMA1, PCDHGB5, CDC42BPB, CACNG4, SACK1H, RGL2, SSH3, TPD52L1, TMEM158, GALNT6, RERG, AGR3, TBC1D9B, ADCY6, HDLBP, MYL12B,
THOC7, VANGL1, PROM2, PLXNB2, GOLGB1, STC2, AP1S1, ABCC5, CCND1, HOXC4, PLCG1, BCL9L, PIK3R3, CDYL2, SLC2A4RG, N4BP3, INPPL1, PRLR, SLC1A5, RBBP8NL, PLXNA3, SPPL2A, BAMBI, DNAJC22, RPS2P5,
EIF4G1, TPT1, CCDC47, GJD3, DCLRE1B, THEM6, SACK1B, EEF1A2, ANO1, IQANK1, PIEZO1, IRS1, BICDL2, THSD4, SYNGR2, SLC22A5, NOMO3, LLGL2, RAB5B, NPEPL1, RAB25, ARF3, SLC7A2, MED13, MID2,
NBPF4, TBL1X, LDOC1, FAM120A, ADRA2C, TRAF7, CLDN3, RAD23B, TRPM7, SLC9A1, NECTIN2, CTTN, ERLIN2, EPHB4, PPDPF, SCUBE2, EIF4B, PARD6B, KRT80, ARHGAP8, ELAPOR1, CLDN4, DOK7, PCDHB8, CHD6,
S100A16, TOP1, TMOD3, CELSR1, NME2, DDR1, COPG1, SEMA4C, MREG, VPS37C, HMG20B, SLC25A6, MSX2, SLC25A10, CCDC85C, MATN2, KREMEN2, HDGF, VAV2, TAOK2, CNOT12, SCGB1D2, CDC42BPG, COL6A3, WLS,
ALDH4A1, NPDC1, ATP2C2, RMND5B, PRSS22, NACC1, HUWE1, SCGB2A2, ABCG1, IRAK1, ZNF687, EEIG1, PTPRF, TDRD5, AKT1S1, HTT, TATDN2P3, YBX2, PLAU, UBE2Z, LMX1B, TNRC18P1, SUPT6H, RXRA, TMEM63B,
ARPP19, EEF2, RUSC1, TANC2, GIPC1, GAK, GSTM3, PFKL, TFAP2C, ESRP1, TMPRSS13, CGN, RHPN1, SPINT2, FAM234B, FBP1, GALNT3, XPOT, RBBP7, VAPB, TJP3, JUP, DVL3, SPR, OSGIN2
